Gene set: Axenfeld-Rieger syndrome
Species: Homo sapiens
Database: Enrichr library DisGeNET
Set type: genes associated with a disease
Resource: https://www.disgenet.org

Genes (12):
- GJA1 (gap junction protein alpha 1)
- PRDM5 (PR/SET domain 5)
- IHH (Indian hedgehog signaling molecule)
- LBX1 (ladybird homeobox 1)
- PRRT2 (proline rich transmembrane protein 2)
- FOXC1 (forkhead box C1)
- GLI2 (GLI family zinc finger 2)
- PLOD1 (procollagen-lysine,2-oxoglutarate 5-dioxygenase 1)
- PAX6 (paired box 6)
- PITX2 (paired like homeodomain 2)
- DLX2 (distal-less homeobox 2)
- EGF (epidermal growth factor)
